Verrucous papule
Homo sapiens, Human Phenotype Ontology gene annotations

A wartlike (with multiple small elevated projections) papule.

Identifier: HP:0012500
Synonyms: Papillomatous papule
Parent terms: is a Papule

Genes with this phenotype in their diseases (4):
- IKBKG (inhibitor of nuclear factor kappa B kinase regulatory subunit gamma): Incontinentia pigmenti (ORPHA:464, very frequent)
- COL14A1 (collagen type XIV alpha 1 chain): Punctate palmoplantar keratoderma type 1 (ORPHA:79501, occasional)
- AAGAB (alpha and gamma adaptin binding protein): Punctate palmoplantar keratoderma type 1 (ORPHA:79501, occasional)
- ATP2A2 (ATPase sarcoplasmic/endoplasmic reticulum Ca2+ transporting 2): acrokeratosis verruciformis (OMIM:101900)
